Organism: Homo sapiens
Source: Harmonizome

gap junction hemi-channel activity: GJA5, PANX1, PANX2, PANX3
  A wide pore channel activity that enables the transport of a solute across a membrane via a gap junction hemi-channel. Two gap junction hemi-channels coupled together form a complete gap junction. (Gene Ontology, GO_0055077)
biotin-[propionyl-coa-carboxylase (atp-hydrolyzing)] ligase activity: HLCS
  Catalysis of the reaction: ATP + biotin + apo-(propanoyl-CoA:carbon-dioxide ligase (ADP-forming)) = AMP + diphosphate + (propanoyl-CoA:carbon-dioxide ligase (ADP-forming)). (Gene Ontology, GO_0004080)
hydrogen:potassium-exchanging atpase activity: ATP12A, ATP4A, ATP4B
  Catalysis of the transfer of a solute or solutes from one side of a membrane to the other according to the reaction: ATP + H2O + H+(in) + K+(out) = ADP + phosphate + H+(out) + K+(in). (Gene Ontology, GO_0008900)
ornithine decarboxylase activity: ODC1
  Catalysis of the reaction: L-ornithine + H(+) = CO(2) + putrescine. (Gene Ontology, GO_0004586)
dopachrome isomerase activity: DCT, DDT, MIF
  Catalysis of the reaction: L-dopachrome = 5,6-dihydroxyindole-2-carboxylate. (Gene Ontology, GO_0004167)
tetrahydrobiopterin binding: NOS1, NOS2, NOS3, TH
  Interacting selectively and non-covalently with a tetrahydrobiopterin, 5,6,7,8-tetrahydrobiopterin or a derivative thereof; tetrahydrobiopterins are enzyme cofactors that carry electrons in redox reactions. (Gene Ontology, GO_0034617)
glucuronylgalactosylproteoglycan 4-beta-n-acetylgalactosaminyltransferase activity: CSGALNACT1, CSGALNACT2
  Catalysis of the reaction: D-glucuronyl-1,3-beta-D-galactosylproteoglycan + UDP-N-acetylgalactosamine = N-acetyl-D-galactosaminyl-1,4-beta-D-glucuronyl-1,3-beta-D-galactosylproteoglycan + UDP. (Gene Ontology, GO_0047237)
nutrient reservoir activity: TXNDC2
  Functions in the storage of nutritious substrates. (Gene Ontology, GO_0045735)
thyroid hormone binding: ALDH1A3, CRYM, CTSH, THRA, THRB, TTR
  Interacting selectively and non-covalently with thyroxine (T4) or triiodothyronine (T3), tyrosine-based hormones produced by the thyroid gland. (Gene Ontology, GO_0070324)
guanidinoacetate n-methyltransferase activity: GAMT
  Catalysis of the reaction: S-adenosyl-L-methionine + guanidinoacetate = S-adenosyl-L-homocysteine + creatine + H(+). (Gene Ontology, GO_0030731)
glycolipid mannosyltransferase activity: ALG11, ALG2
  Catalysis of the transfer of an alpha-D-mannosyl residue from GDP-mannose into lipid-linked oligosaccharide, forming an alpha-D-mannosyl-D-mannose linkage. (Gene Ontology, GO_0004376)
asparagine-trna ligase activity: NARS1, NARS2
  Catalysis of the reaction: L-asparagine + ATP + tRNA(Asn) = AMP + Asn-tRNA(Asn) + diphosphate + 2 H(+). (Gene Ontology, GO_0004816)
3'(2'),5'-bisphosphate nucleotidase activity: BPNT1, BPNT2
  Catalysis of the reaction: adenosine 3',5'-bisphosphate + H2O = adenosine 5'-phosphate + phosphate. (Gene Ontology, GO_0008441)
acetylcholinesterase activity: ACHE, BCHE
  Catalysis of the reaction: acetylcholine + H2O = choline + acetate. (Gene Ontology, GO_0003990)
amp deaminase activity: AMPD1, AMPD2, AMPD3
  Catalysis of the reaction: AMP + H2O = IMP + NH3. (Gene Ontology, GO_0003876)
troponin i binding: RCAN3, TNNC1, TNNT2, TNNT3
  Interacting selectively and non-covalently with troponin I, the inhibitory subunit of the troponin complex. (Gene Ontology, GO_0031013)
(s)-3-amino-2-methylpropionate transaminase activity: ABAT
  Catalysis of the reaction: (S)-3-amino-2-methylpropanoate + 2-oxoglutarate = 2-methyl-3-oxopropanoate + L-glutamate. (Gene Ontology, GO_0047298)
riboflavin reductase (nadph) activity: BLVRB
  Catalysis of the reaction: reduced riboflavin + NADP+ = riboflavin + NADPH + 2 H+. (Gene Ontology, GO_0042602)
diolein transacylation activity: PNPLA3
  Catalysis of the reaction: diolein + mono-olein = triolein + glycerol. Mono-olein, also known as mono-oleoylglycerol, is the monoglyceride formed from oleic acid, 9-octodecenoic acid; diolein is also known as dioleoylglycerol, and triolein as trioleoylglycerol and olein. (Gene Ontology, GO_0051265)
choline-phosphate cytidylyltransferase activity: PCYT1A, PCYT1B
  Catalysis of the reaction: CTP + choline phosphate = diphosphate + CDP-choline. (Gene Ontology, GO_0004105)
ferric-chelate reductase (nadph) activity: STEAP1, STEAP1B, STEAP2, STEAP3, STEAP4
  Catalysis of the reaction: 2 Fe3+ + NADPH = 2 Fe2+ + H+ + NADP+ . (Gene Ontology, GO_0052851)
beta-1 adrenergic receptor binding: DLG4, MAGI2, RAPGEF2
  Interacting selectively and non-covalently with a beta-1 adrenergic receptor. (Gene Ontology, GO_0031697)
sn-glycerol-3-phosphate:ubiquinone-8 oxidoreductase activity: GPD2
  Catalysis of the reaction: sn-glycerol 3-phosphate + ubiquinone-8 = glycerone phosphate + ubiquinol-8. (Gene Ontology, GO_0052591)
thromboxane a2 receptor activity: TBXA2R
  Combining with thromboxane A2 (TXA(2)) and transmitting the signal across the membrane to activate an associated G-protein. (Gene Ontology, GO_0004961)
farnesyl-diphosphate farnesyltransferase activity: FDFT1
  Catalysis of the reaction: 2 farnesyl diphosphate = diphosphate + presqualene diphosphate. (Gene Ontology, GO_0004310)
lipoprotein lipase activity: AOAH, LIPG, LPL
  Catalysis of the reaction: triacylglycerol + H2O = diacylglycerol + a carboxylate, where the triacylglycerol is part of a lipoprotein. (Gene Ontology, GO_0004465)
peptidyl-lysine 5-dioxygenase activity: JMJD6, PLOD1, PLOD2, PLOD3
  Catalysis of the reaction: protein L-lysine + 2-oxoglutarate + O2 = protein 5-hydroxy-L-lysine + succinate + CO2. (Gene Ontology, GO_0070815)
aspartate carbamoyltransferase activity: CAD
  Catalysis of the reaction: L-aspartate + carbamoyl phosphate = N-carbamoyl-L-aspartate + H(+) + phosphate. (Gene Ontology, GO_0004070)
alpha-(1->6)-fucosyltransferase activity: FUT8
  Catalysis of the transfer of an L-fucosyl group from GDP-beta-L-fucose to an acceptor molecule to form an alpha-(1->6) linkage. (Gene Ontology, GO_0046921)
aspartate 1-decarboxylase activity: GADL1
  Catalysis of the reaction: L-aspartate = beta-alanine + CO2. (Gene Ontology, GO_0004068)

Collection: GO Molecular Function Annotations 2015
